Structure: adult GPA2/GPB5 neuron of the ventral nerve cord
Species: Drosophila melanogaster
Database: Alliance of Genome Resources curated wild-type expression
Description: An adult neuron that expresses GPA2/GPB5 (FBgn0261386 and FBgn0063368). There are 4 pairs of bilateral neurons in the first 4 abdominal neuromeres.
Identifier: FBbt:00110881
Synonyms: adult Gpa2/Gpb5 neuron; adult GPA2/GPB5 neuron of the CNS; adult GPA2/GPB5 neuron of the thoracico-abdominal ganglion; adult GPA2/GPB5 neuron of the ventral nervous system
Parent terms: is a abdominal neuron; is a adult neurosecretory neuron; is a adult peptidergic neuron; is a adult VNC neuron; is a GPA2/GPB5 neuron

Genes expressed here (1):
- Gpb5 (Glycoprotein hormone beta 5): (adult stage, in situ reporter) PMID:21118692
